Gene set: HS683
Species: Homo sapiens
Database: Harmonizome dataset COSMIC Cell Line Gene Mutation Profiles
Description: Human brain glioma cell line. Hs 683 was isolated from explant cultures of a glioma taken from the left temporal lobe of a 76 year old male Caucasian. (BRENDA Tissue and Enzyme Source Ontology, BTO_0002139)
Set type: cell line
Association: gene-cell line associations by mutation of gene in cell line
Measurement: gene mutation by data aggregation

Genes (248):
ABCA13, ACSS2, ADAMTS12, ADAMTSL2, ADGRL3, AKAP12, AKNA, AP3B1, AP3D1, ARAF, ARHGAP17, ASB17, ASPM, ATP6V1B1, AURKC, B3GNT2, BBX, BOD1L1, BTK, BTNL3, CACNG1, CAD, CCT8L2, CDX4, CEBPG,
CEP170B, CEP76, CER1, CFAP36, CFTR, CHD3, CHD5, CHIT1, CLEC4G, CNTNAP1, COL4A1, CPSF4, CSNK2B, CTSA, CTU2, CXADR, CYP21A2, CYP2D6, DAGLA, DCAF11, DEDD, DEPDC5, DGKG, DHX34, DNAH10,
DNAH17, DNAH3, DNAJC13, DOCK5, DOCK8, DUS2, ECHDC2, EFHC2, EGFR, ELAPOR2, ELOA3DP, ENO1, ENOX2, EPPK1, EPS15L1, ERBB2, ERC2, ETV5, F5, FAM181A, FAM3C, FAM90A20, FARS2, FAT3, FCF1,
FCN2, FLG, FLT1, FMOD, FREM2, FSD2, GABRA1, GBA1, GCNT3, GIMAP8, GP2, GPRC5C, GRID2, GRXCR1, HAAO, HCN1, HELQ, HELZ2, HLA-DQB1, HPSE2, HSPB1, HTR3B, HYDIN, IFNL3, IL17F,
IL17RA, IL23R, IQSEC3, ITGB5, ITIH6, JAG2, KIAA1671, KIF26A, KIR2DL4, KLF12, KLHDC1, KRT80, LAP3, LILRA4, LMAN2, LRRC30, LRRC37A3, LTN1, MARVELD3, MAST2, MC3R, MCC, MED19, MEIS1, MEMO1,
MEN1, MIA, MINAR1, MMP1, MMP10, MMP7, MOCS2, MPHOSPH9, MPO, MRPL58, MTOR, MUC16, MUC19, MUC2, MYH15, MYO1F, MYOM2, NBPF9, NEFH, NHERF4, NIPBL, NKD1, NOMO3, NPM1, NUP210L,
OCIAD2, OR14K1, OR2AP1, OR2H2, OR56A3, OR5V1, OR6C2, OR7E5P, PAAF1, PABPC1L, PANX1, PAX4, PCDHGB3, PDE4DIP, PGM2, PGRMC2, PHF3, PIEZO1, PKHD1L1, PNLIPRP3, POU4F2, PRORP, PTPDC1, PTPN5, QARS,
RAB3GAP2, RAD54B, RCHY1, RIMS1, RIPK1, ROBO3, ROR1, RPA1, RPAP2, RUMY1, RUNDC1, S100A6, SCML2, SCN4A, SF3B1, SLC12A2, SLC23A1, SLC25A52, SLC26A8, SLC28A3, SLC38A7, SLC4A10, SLC8A3, SLIT1, SORBS3,
SPINK13, SPINK5, SRCAP, ST13, SUPT5H, TAF5L, TAF8, TASP1, TBCD, TBX6, TCEA3, TCTN1, TESPA1, THSD7B, TMED8, TMEM184B, TMEM86A, TMOD1, TNK1, TNN, TOP2A, TP53, TPRG1, TSPAN10, TTBK2,
TTLL1, TTN, TXNDC11, UBA7, UBQLN3, UBR4, UGT2B15, USHBP1, VCX, VEGFA, VPS50, VSIG10, WDFY2, WDR43, WFIKKN2, ZBTB20, ZKSCAN2, ZNF236, ZNF382, ZNF646, ZNF729, ZNF792, ZXDB
